microRNA set: Cdkn1b
Species: Homo sapiens
Database: miEAA, miRTarBase mature

microRNAs (1):
- hsa-miR-126-3p
